PHF1 (Homo sapiens): relations recorded in curated interaction databases

PHF1 interacts with ABI2 (IntAct/BioGRID) [PMID 32296183]; AEBP2 (BioGRID) [PMID 24981860]; AFF2 (BioGRID) [PMID 29846670]; APEX1 (BioGRID) [PMID 28986522]; ARID4B (BioGRID) [PMID 24981860, 29846670]; ARID5A (IntAct/BioGRID) [PMID 32296183]; ARRDC3 (IntAct/BioGRID) [PMID 32296183]; ATXN7L1 (IntAct/BioGRID) [PMID 25416956]; AVPI1 (IntAct/BioGRID) [PMID 32296183]; BCL11A (BioGRID) [PMID 24981860]; BHLHE40 (IntAct/BioGRID) [PMID 32296183]; BIRC7 (IntAct/BioGRID) [PMID 25416956, 31515488]; BOLL (IntAct/BioGRID) [PMID 32296183]; BORA (BioGRID) [PMID 33961781]; BPTF (BioGRID) [PMID 24981860]; BRMS1L (BioGRID) [PMID 24981860]; C17orf49 (BioGRID) [PMID 24981860]; CALCA (BioGRID) [PMID 33961781]; CALCOCO2 (IntAct/BioGRID) [PMID 25416956]; CCT8 (IntAct/BioGRID) [PMID 27705803]; CDK2AP1 (BioGRID) [PMID 24981860]; CHD3 (BioGRID) [PMID 24981860]; CHD4 (BioGRID) [PMID 24981860]; CSTPP1 (IntAct/BioGRID) [PMID 32296183]; CUL4B (IntAct/BioGRID) [PMID 23238014, 29846670].
PHF1 interacts with DDB1 (IntAct/BioGRID) [PMID 23238014, 29846670]; DDX5 (BioGRID) [PMID 29846670]; DEK (IntAct/BioGRID) [PMID 27705803]; DHX9 (BioGRID) [PMID 18385154]; DICER1 (BioGRID) [PMID 33961781]; DISC1 (IntAct/BioGRID) [PMID 32296183]; DNAJC13 (BioGRID) [PMID 33961781]; DPF1 (IntAct/BioGRID) [PMID 32296183]; DYSF (IntAct/BioGRID) [PMID 23414517]; EED (IntAct/BioGRID) [PMID 18285464, 23273982, 24981860, 26496610, 27705803, 29846670 and 1 more]; EFHC2 (IntAct/BioGRID) [PMID 32296183]; ELAVL1 (BioGRID) [PMID 19322201]; EPOP (IntAct/BioGRID) [PMID 24981860, 27705803, 33961781]; EXOSC4 (IntAct/BioGRID) [PMID 26496610]; EZH1 (IntAct/BioGRID) [PMID 23273982, 24981860, 27705803, 33961781]; EZH2 (IntAct/DIP/BioGRID/HPRD) [PMID 11571280, 18285464, 18385154, 23142980, 23273982, 24457600 and 9 more]; FBL (IntAct/BioGRID) [PMID 27705803]; FHL2 (IntAct/BioGRID) [PMID 32296183]; FMR1 (BioGRID) [PMID 29846670]; FOSB (IntAct/BioGRID) [PMID 32296183]; GATAD1 (BioGRID) [PMID 24981860]; GATAD2A (BioGRID) [PMID 24981860]; GATAD2B (BioGRID) [PMID 24981860]; GATD1 (BioGRID) [PMID 33961781]; GOLGA6L9 (IntAct/BioGRID) [PMID 32296183].
PHF1 interacts with GPKOW (IntAct/BioGRID) [PMID 32296183]; GPRASP3 (IntAct/BioGRID) [PMID 32296183]; GPSM3 (BioGRID) [PMID 33961781]; GRIP1 (BioGRID) [PMID 29846670]; H3-4 (BioGRID) [PMID 23273982]; H3C1 (BioGRID) [PMID 21167174, 29846670]; H3C10 (BioGRID) [PMID 21167174, 29846670]; H3C11 (BioGRID) [PMID 21167174, 29846670]; H3C12 (BioGRID) [PMID 21167174, 29846670]; H3C2 (BioGRID) [PMID 21167174, 29846670]; H3C3 (BioGRID) [PMID 21167174, 29846670]; H3C4 (BioGRID) [PMID 21167174, 29846670]; H3C6 (BioGRID) [PMID 21167174, 29846670]; H3C7 (BioGRID) [PMID 21167174, 29846670]; H3C8 (BioGRID) [PMID 21167174, 29846670]; H4C1 (BioGRID) [PMID 29846670]; H4C11 (BioGRID) [PMID 29846670]; H4C12 (BioGRID) [PMID 29846670]; H4C13 (BioGRID) [PMID 29846670]; H4C14 (BioGRID) [PMID 29846670]; H4C15 (BioGRID) [PMID 29846670]; H4C16 (BioGRID) [PMID 29846670]; H4C2 (BioGRID) [PMID 29846670]; H4C3 (BioGRID) [PMID 29846670]; H4C4 (BioGRID) [PMID 29846670].
PHF1 interacts with H4C5 (BioGRID) [PMID 29846670]; H4C6 (BioGRID) [PMID 29846670]; H4C8 (BioGRID) [PMID 29846670]; H4C9 (BioGRID) [PMID 29846670]; HAT1 (BioGRID) [PMID 24981860]; HDAC1 (BioGRID) [PMID 23273982, 29846670]; HDAC2 (BioGRID) [PMID 24981860, 29846670]; HIC1 (BioGRID) [PMID 22315224]; HJURP (BioGRID) [PMID 24981860]; HMGXB4 (BioGRID) [PMID 24981860]; HOMEZ (BioGRID) [PMID 32296183]; HSD17B14 (IntAct/BioGRID) [PMID 25416956, 31515488, 32296183]; HSPA4 (BioGRID) [PMID 29846670]; INCA1 (IntAct/BioGRID) [PMID 32296183]; IRAK1BP1 (IntAct/BioGRID) [PMID 32296183]; JARID2 (BioGRID) [PMID 24981860]; KDM1A (BioGRID) [PMID 29846670]; KIAA0408 (IntAct/BioGRID) [PMID 32296183]; KRT40 (IntAct/BioGRID) [PMID 32296183]; LBX1 (IntAct/BioGRID) [PMID 32296183]; LCOR (IntAct/BioGRID) [PMID 24981860, 27705803, 33961781]; LIMA1 (BioGRID) [PMID 29846670]; LIN37 (BioGRID) [PMID 24981860]; LIN52 (BioGRID) [PMID 24981860]; LIN9 (BioGRID) [PMID 24981860].
PHF1 interacts with LZTS2 (IntAct/BioGRID) [PMID 32296183]; MAGED1 (IntAct/BioGRID) [PMID 32296183]; MBD2 (BioGRID) [PMID 24981860]; MBD3 (BioGRID) [PMID 24981860]; MDFI (IntAct/BioGRID) [PMID 32296183]; MEOX2 (BioGRID) [PMID 32296183]; METTL17 (BioGRID) [PMID 24981860]; MIPEP (BioGRID) [PMID 33961781]; MORN3 (IntAct/BioGRID) [PMID 32296183]; MTA1 (BioGRID) [PMID 24981860, 29846670]; MTA2 (BioGRID) [PMID 24981860, 29846670]; MTA3 (BioGRID) [PMID 24981860, 29846670]; MTF2 (BioGRID) [PMID 24981860]; MYBL2 (BioGRID) [PMID 24981860]; NAB2 (IntAct/BioGRID) [PMID 25416956, 31515488, 32296183]; NCOA3 (BioGRID) [PMID 29846670]; NCR1 (BioGRID) [PMID 18385154]; NEK6 (BioGRID) [PMID 20873783]; PATZ1 (IntAct/BioGRID) [PMID 32296183]; PDLIM7 (IntAct/BioGRID) [PMID 25416956, 31515488]; PFDN5 (IntAct/BioGRID) [PMID 32296183]; PHF19 (IntAct/BioGRID) [PMID 24981860, 27705803]; PIBF1 (BioGRID) [PMID 32296183]; POLR2G (BioGRID) [PMID 23273982]; PRMT5 (BioGRID) [PMID 29846670].
PHF1 interacts with PRNP (BioGRID) [PMID 36543142]; PROSER2 (IntAct/BioGRID) [PMID 28514442, 33961781]; PRR20A (BioGRID) [PMID 32296183]; PRR20B (BioGRID) [PMID 32296183]; PRR20C (BioGRID) [PMID 32296183]; PRR20D (IntAct/BioGRID) [PMID 32296183]; PRR20E (BioGRID) [PMID 32296183]; PWWP2A (BioGRID) [PMID 24981860]; RAD50 (BioGRID) [PMID 18385154]; RBBP4 (IntAct/BioGRID) [PMID 23273982, 24981860, 27705803, 29846670]; RBBP7 (IntAct/BioGRID) [PMID 18285464, 18385154, 24981860, 27705803, 29846670, 33961781]; RBBP8NL (IntAct/BioGRID) [PMID 32296183]; RBPMS (IntAct/BioGRID/HPRD) [PMID 16189514, 25416956, 32296183]; RBX1 (BioGRID) [PMID 29846670]; SAP130 (BioGRID) [PMID 24981860]; SAP30 (BioGRID) [PMID 24981860, 29846670]; SHPRH (BioGRID) [PMID 24981860]; SIN3A (BioGRID) [PMID 24981860, 29846670]; SLC4A7 (BioGRID) [PMID 33961781]; SMARCA1 (BioGRID) [PMID 24981860]; SMARCA5 (BioGRID) [PMID 24981860]; SMC1A (BioGRID) [PMID 18385154]; SMG9 (IntAct/BioGRID) [PMID 32296183]; SORBS3 (IntAct/BioGRID) [PMID 32296183]; SPAG8 (IntAct/BioGRID) [PMID 32296183].
PHF1 interacts with SRC (BioGRID) [PMID 29846670]; SUDS3 (BioGRID) [PMID 24981860]; SUZ12 (IntAct/BioGRID) [PMID 18285464, 18385154, 23273982, 24457600, 24981860, 27634302 and 4 more]; TARBP2 (BioGRID) [PMID 33961781]; TFCP2 (IntAct/BioGRID) [PMID 21516116, 25416956]; TFIP11 (IntAct/BioGRID) [PMID 32296183]; THAP1 (IntAct/BioGRID/HPRD) [PMID 16189514, 32296183]; TLE5 (IntAct/BioGRID) [PMID 32296183]; TNS2 (IntAct/BioGRID) [PMID 32296183]; TOX2 (IntAct/BioGRID) [PMID 32296183]; TP53 (IntAct/BioGRID) [PMID 18385154, 23150668, 27705803, 33961781]; TP53BP2 (BioGRID) [PMID 32296183]; TRIM23 (IntAct/BioGRID) [PMID 25416956, 31515488]; TRIM67 (BioGRID) [PMID 36215168]; USP47 (BioGRID) [PMID 33961781]; USP54 (IntAct/BioGRID) [PMID 32296183]; VAC14 (IntAct/BioGRID) [PMID 25416956]; WDHD1 (BioGRID) [PMID 33961781]; WDR77 (BioGRID) [PMID 29846670]; XRCC5 (BioGRID) [PMID 18385154]; XRCC6 (BioGRID) [PMID 18385154]; ZBTB10 (IntAct/BioGRID) [PMID 32296183, 33961781]; ZBTB16 (IntAct/BioGRID) [PMID 32296183]; ZIM2 (IntAct/BioGRID) [PMID 32296183]; ZNF131 (BioGRID) [PMID 33961781].
PHF1 interacts with ZNF217 (BioGRID) [PMID 29846670]; ZNF500 (IntAct/BioGRID) [PMID 32296183]; ZNF512B (BioGRID) [PMID 24981860]; ZNF526 (IntAct/BioGRID) [PMID 32296183]; ZNF688 (IntAct/BioGRID) [PMID 32296183]; ZNF71 (IntAct/BioGRID) [PMID 32296183]; ZNF785 (BioGRID) [PMID 32296183]; ZRANB1 (IntAct/BioGRID) [PMID 32296183]; ZSCAN32 (BioGRID) [PMID 32296183].
PHF1 is in a complex with EED (IntAct) [PMID 14681455, 33514705, 35800061]; EPOP (IntAct) [PMID 14681455, 33514705, 35800061]; EZH1 (IntAct) [PMID 14681455, 33514705, 35800061]; EZH2 (IntAct) [PMID 14681455, 33514705, 35800061]; LCOR (IntAct) [PMID 14681455, 33514705, 35800061]; RBBP4 (IntAct) [PMID 14681455, 33514705, 35800061]; RBBP7 (IntAct) [PMID 14681455, 33514705, 35800061]; SUZ12 (IntAct) [PMID 14681455, 33514705, 35800061].